GO term: positive regulation of DNA-templated transcription
Species: Caenorhabditis elegans
Database: Gene Ontology annotations
Description: Any process that activates or increases the frequency, rate or extent of cellular DNA-templated transcription.
Identifier: GO:0045893
Synonyms: positive regulation of cellular transcription, DNA-dependent; positive regulation of transcription, DNA-dependent; positive regulation of transcription, DNA-templated; up regulation of transcription, DNA-dependent; up-regulation of transcription, DNA-dependent; upregulation of transcription, DNA-dependent
Parent terms: is a regulation of DNA-templated transcription; is a positive regulation of RNA biosynthetic process
Regulates: positively regulates DNA-templated transcription
Child terms with annotated genes: positive regulation of DNA-templated transcription, elongation (14); positive regulation of transcription by RNA polymerase I (6); positive regulation of transcription by RNA polymerase II (278); positive regulation of transcription by RNA polymerase III (1); positive regulation of piRNA transcription (2); positive regulation of miRNA transcription (3); positive regulation of DNA-templated transcription initiation (4)
Aspect: biological process
Evidence codes: IBA biological aspect of ancestor; IDA direct assay; IEA electronic annotation; IGI genetic interaction; IMP mutant phenotype; ISS sequence or structural similarity; NAS non-traceable author statement

Genes annotated directly (16):
- lag-1 (Suppressor of hairless protein homolog): involved in, NAS PMID:16530045
- skp-1 (mammalian SKIP (Ski interacting protein) homolog): involved in, ISS PMID:12084813
- ceh-20 (Homeobox protein ceh-20): involved in, IDA PMID:21307099
- pqm-1 (Zinc finger transcription factor pqm-1): involved in, IMP PMID:33009389
- ttx-3 (LIM/homeobox protein ttx-3): involved in, IMP PMID:9292724
- lin-39 (Homeobox protein lin-39): involved in, IDA PMID:21307099; IEA
- sel-8 (Protein lag-3): involved in, NAS PMID:16530045
- lin-12 (lin-12/Notch intracellular domain): involved in, NAS PMID:16530045
- egl-44 (TEA domain-containing protein;Transcription enhancer factor-like protein egl-44): involved in, IGI with egl-46 PMID:11274062
- fos-1 (Transcription factor fos-1): involved in, IMP PMID:17942488
- hlh-15 (Helix-loop-helix protein 15): involved in, IMP PMID:26620638
- ham-3 (SWI/SNF chromatin-remodeling accessory subunit 1): involved in, IMP (has input daf-16; occurs in intestine; part of determination of adult lifespan; has input daf-16; occurs in intestine) PMID:24834345
- mdt-15 (Mediator of RNA polymerase II transcription subunit 15): involved in, IDA PMID:16651656
- tbp-1 (TATA-box-binding protein): involved in, IDA PMID:8415761
- hlh-8 (Twist-related protein): involved in, IMP PMID:9716413
- pop-1 (Protein pop-1): involved in, IMP (has input ceh-34; happens during mesodermal cell fate specification) PMID:19427847

Genes annotated directly: involved in, IEA (46):
- ada-2 (SANT domain-containing protein)
- B0310.2 (C2H2-type domain-containing protein;Putative zinc finger protein B0310.2)
- bro-1 (Core-binding factor subunit beta homolog bro-1)
- ctbp-1 (C-terminal-binding protein 1)
- egl-43 (Zinc finger protein egl-43)
- eya-1 (Protein phosphatase eya-1)
- hmbx-1 (Homeobox-containing protein 1)
- lin-40 (DIOX_N domain-containing protein;ELM2 domain-containing protein)
- mab-5 (Homeobox protein mab-5)
- mab-9 (T-box protein 12)
- mdt-20 (Mediator of RNA polymerase II transcription subunit 20)
- mdt-6 (Mediator of RNA polymerase II transcription subunit 6)
- miz-1 (SP-RING-type domain-containing protein;Zmiz1 N-terminal tetratricopeptide repeat domain-containing protein)
- mls-1 (T-box transcription factor mls-1)
- nfi-1 (Nuclear factor I family protein)
- pygo-1 (BZIP domain-containing protein;SH3 domain-containing protein)
- sea-1 (T-box transcription factor 18)
- sma-9 (Transcription factor sma-9)
- sna-1 (Small Nuclear RNA (snRNA) Associated protein)
- snfc-5 (SWI/SNF Subunit INI1 DNA binding domain-containing protein)
- T01C3.2 (Transcription and mRNA export factor ENY2)
- taf-6.1 (TAF (TBP-associated transcription factor) family;TAF6 C-terminal HEAT repeat domain-containing protein;Transcription initiation factor TFIID subunit 6)
- taf-6.2 (TAF6 C-terminal HEAT repeat domain-containing protein)
- taf-7.1 (TAFII55 protein conserved region domain-containing protein)
- tag-294 (RanBP2-type domain-containing protein)
- tag-342 (transcription initiation factor TFIID subunit 13 family protein)
- tbx-11 (Putative T-box protein 11)
- tbx-2 (T-box protein 2)
- tbx-30 (Putative T-box protein 30/42)
- tbx-31 (Putative T-box protein 31)
- tbx-32 (Putative T-box protein 32)
- tbx-33 (Putative T-box protein 33)
- tbx-34 (Putative T-box protein 34)
- tbx-35 (T-box transcription factor tbx-35)
- tbx-36 (Putative T-box protein 36)
- tbx-37 (T-box protein 37)
- tbx-38 (T-box protein 38)
- tbx-39 (Putative T-box protein 39)
- tbx-40 (Putative T-box protein 40)
- tbx-41 (Putative T-box protein 41)
- tbx-42 (Putative T-box protein 30/42)
- tbx-43 (T-box domain-containing protein)
- tbx-7 (Putative T-box protein 7)
- tbx-8 (T-box transcription factor tbx-8)
- tbx-9 (T-box transcription factor tbx-9)
- Y73E7A.1 (Coiled-coil domain-containing protein)

Genes annotated directly: involved in, IBA (12):
- swsn-1 (SANT domain-containing protein;SWI/SNF complex subunit SMARCC2;SWIRM-assoc_1 domain-containing protein)
- R11H6.5 (DZF domain-containing protein)
- D1044.6 (uncharacterized protein)
- C18B2.4 (GRAM domain-containing protein)
- let-526 (ARID domain-containing protein)
- myrf-2 (Myelin regulatory factor homolog 2, N-terminal)
- cfp-1 (CXXC-type zinc finger protein 1)
- wbp-2 (GRAM domain-containing protein)
- mbk-1 (Dual specificity tyrosine-phosphorylation-regulated kinase mbk-1)
- myrf-1 (Myelin regulatory factor homolog 1, N-terminal)
- F26F4.12 (ANK_REP_REGION domain-containing protein)
- K07B1.7 (G-patch domain-containing protein)

Complexes and other annotated entities (1):
- CSL-Notch-Mastermind transcription factor complex: involved in, NAS PMID:16530045

Further genes annotated to more specific terms (271):
aptf-3, zip-9, Y75B7B.2, tlf-1, ets-4, C09F5.3, daf-16, zip-3, ccf-1, let-355, nhr-6, mdt-19, rha-1, hlh-14, nhr-76, pal-1, spe-44, fkh-2, dmd-3, ham-1, hif-1, blmp-1, hlh-17, his-64, pqn-73,
mpk-1, his-10, lin-29, his-56, ces-2, ref-2, set-16, mef-2, elt-4, nhr-7, smrd-1, yap-1, akir-1, mcrs-1, hsr-9, lin-32, sam-10, attf-5, daf-12, ntl-9, lin-59, tlp-1, ntl-3, sox-3, vep-1,
tag-243, hcf-1, unc-120, pax-2, ztf-23, skn-1, hsf-1, hlh-2, nhr-2, R10E4.11, sox-4, ceh-36, elt-7, F49D11.10, gmeb-3, his-38, sta-1, ldb-1, ntl-11, sma-6, ttx-1, tir-1, nhr-176, nhr-111, atf-7,
cnd-1, his-31, med-2, pwp-1, nhr-48, his-14, nhr-229, hlh-32, hizr-1, unc-55, his-50, unc-86, taf-9, swsn-4, pat-9, cep-1, end-1, unc-30, daf-8, pqn-21, his-37, zip-2, trr-1, hlh-4, ceh-14,
mrg-1, his-60, sma-3, vab-23, spat-3, nhr-8, hlh-3, pha-4, daf-2, tra-1, nhr-236, ceh-22, mec-3, aptf-1, cfi-1, ceh-10, grh-1, let-711, crtc-1, zfp-2, ztf-6, crh-1, jun-1, isw-1, nhr-67,
cdk-12, cbp-1, his-67, elt-6, mls-2, daf-4, cit-1.2, taf-10, ahr-1, unc-42, uad-2, C05C9.3, elt-3, atfs-1, hlh-16, ztf-14, clk-1, cit-1.1, hlh-6, atf-2, cic-1, xbp-1, cebp-1, cdc-73, fax-1,
nhr-85, dop-3, hlh-30, toe-1, sumv-2, sex-1, rnt-1, bar-1, glp-1, ast-1, csb-1, peb-1, elt-1, lim-7, mxl-3, his-46, hmp-2, aha-1, maf-1, odr-7, ntl-4, cmk-1, F26A10.2, mig-32, ire-1,
daf-19, nhr-80, egl-5, nob-1, ZK930.2, gmeb-1, ceh-17, ceh-28, ccnk-1, camt-1, irx-1, atf-4, lin-41, cec-10, che-1, alr-1, nhr-25, ngn-1, wrm-1, sea-2, daf-7, prde-1, dbl-1, his-1, sox-2,
aptf-4, unc-3, lst-5, mys-1, his-26, ntl-2.1, Y37E11B.1, sem-4, tax-2, mab-3, ceh-40, daf-1, pcaf-1, hmg-1.2, egl-38, Y23H5B.5, lin-26, ell-1, taf-3, his-28, cky-1, sptf-3, nsy-1, Y32H12A.8, his-18,
dve-1, tax-4, T13F2.2, lim-4, hlh-31, sbp-1, lim-6, pqn-15, end-3, F36F2.1, rpt-4, elt-2, nfyb-1, apr-1, his-5, pmk-1, mdt-18, hlh-1, C27A2.7, egl-18, let-49, med-1, sys-1, lpin-1, dpy-22,
vab-3, gtf-2F1, dcp-66, sem-2, hda-1, aptf-2, mxl-1, sek-1, atf-6, C34H4.5, gmeb-2, fkh-9, ceh-16, let-19, nhr-49, nhr-23, nurf-1, ceh-23, btf-1, unc-62, ceh-8
